aminophospholipid transport
Caenorhabditis elegans, Gene Ontology annotations

The directed movement of aminophospholipids into, out of or within a cell, or between cells, by means of some agent such as a transporter or pore. Aminophospholipids contain phosphoric acid as a mono- or diester and an amino (NH2) group.

Identifier: GO:0015917
Parent terms: is a phospholipid transport; is a nitrogen compound transport
Aspect: biological process
Evidence codes: IMP mutant phenotype

Genes annotated directly (1):
- ttr-52 (Transthyretin-like protein 52): involved in, IMP (has input phosphatidyl-L-serine; positively regulates engulfment of apoptotic cell) PMID:22727702
